Organism: Schizosaccharomyces pombe
Source: Gene Ontology annotations
Aspect: biological process
Evidence codes: IBA biological aspect of ancestor; ISO sequence orthology

Genes annotated directly (3):
- SPOM_SPCC1840.07C (phosphoprotein phosphatase): involved in, ISO
- SPOM_SPBC713.07C (polyphosphatase): involved in, IBA
- ppx1 (exopolyphosphatase): involved in, ISO

GO term: polyphosphate catabolic process
The chemical reactions and pathways resulting in the breakdown of a polyphosphate, the anion or salt of polyphosphoric acid.
Identifier: GO:0006798
Synonyms: polyphosphate breakdown; polyphosphate catabolism; polyphosphate degradation
Parent terms: is a polyphosphate metabolic process; is a catabolic process
